Organism: Homo sapiens
Source: ChEA3 tissue library, osteoblast
Content: genes co-expressed with the factor in samples of this tissue

Co-expressed genes (300):
RP3-495O10.1, AC079807.1, RASGRP1, TRBC2, RP11-54D18.4, RPL36AP10, TRPC4, LRRC7, RP11-231I13.2, THSD7B, AP1B1P2, RP11-136H13.2, RP11-185H22.1, RP11-811I15.1, RPL31P1, TRBJ2-7, OR4A48P, RP11-160N1.8, RP11-758I14.2, CCDC81, RP11-278I4.1, PIEZO1P1, OR5K1, SLC24A3, CKS1BP5,
RP11-510I6.3, ADGRF5, RP11-666O2.5, RP11-107K17.2, FAM25EP, CDH8, OR52I2, UGT2A2, RP11-320J16.1, DYNLT5, CNTN5, CCDC110, GJA4, GJA5, GSTA7P, AADAC, FAM231B, SNRPCP1, CCDC50, PPIAP1, PLPPR4, NCKAP5, OR52B3P, FAR2, KB-1125A3.13,
IRAG2, TINAGL1, AADACP1, RP11-338C15.2, RPL21P33, ARSH, ITGB1BP2, KRT18P38, PSMC1P4, ACSM4, FAM47E-STBD1, KRT18P51, GCNT4, PTPRJ, RP11-453D16.2, RP11-337C18.4, NRXN3, MYOCD, MTND4LP16, ABCG2, ADH5P2, KRT18P24, AC006994.3, HMGB3P30, KCTD20,
PDCD5P2, GPR183, STIP1P3, TFPI, RP11-748H22.1, KRT18P29, PGR, PARP1P2, RP11-198M15.1, CDH6, ACTG2, ST8SIA2, PPME1, RP11-216F5.1, LASP1, IRAG1, CNTNAP3, OR51M1, SLFNL1, FOXS1, RP11-94P14.1, CTD-2008P7.6, NOL4, TRBJ2-2P, CTC-326K19.6,
ATP13A3, DNM1L, MEF2C, BEND7P1, OXTR, LGMN, RP11-3D23.1, GARIN6, AC098614.3, MGAT4D, MTND5P2, RP11-111F5.2, RP4-609E1.2, DOCK7, NEXN, RP11-323I15.3, RARB, RP5-837M10.1, WDR44, UCMA, CAV2, MB21D2, CTPS1, RP11-64D22.5, AL590762.7,
AC083863.5, CLUHP10, EIF1AXP2, RP11-366M4.18, COL19A1, TARS3, H3P41, TRPC6, RP11-166N6.3, HOXD1, EIF2S3B, NEK4P2, SGTB, CYCSP5, PPP1R12BP2, RP11-413E6.11, CHSY1, CHML, S1PR5, RPS23P3, ADAM19, INHBA, RP11-440J4.2, PAPSS2, ARSJ,
MRPL3P1, SLMAP, RPL26P30, OR7A19P, KRT17P3, SCUBE3, FGD4, AC073264.6, GAPDHP16, R3HDM2P1, RP1-172H20.4, SULT1D1P, USPL1, RPS17P13, RP3-521E19.3, ATP7B, EGF, TFRC, RPS15P9, AK6P2, IGHV3OR16-11, MTND4P28, RAC1P6, RP11-797H7.6, SMCO4P1,
AC008834.2, CST9LP2, EPPK1, LMOD1, DIAPH3, AC123900.2, RP11-347H15.3, B3GNTL1P1, PEG10, AC008268.2, HGD, RP11-113K21.1, RP11-1018J11.1, BTF3P7, MFAP3L, CHCHD2P3, SYNPO2L, PPP1R14BP2, SRP54, ATP2C1, CTD-3214H19.12, COL25A1, KCNMB1, RP11-925D8.1, CACNG7,
ABITRAMP1, MYADM, SEC24A, PTGER3, COX20, HHIP, RP11-174E22.2, ENPP7P4, KLHL2P1, LRRC32, RP11-652G5.1, AGGF1P10, C1GALT1P3, RP11-676M6.1, C1GALT1C1L, MTCO1P35, RP1-137F1.3, PCDH7, HSPB8, OTUD3, AL022237.3, MYO7B, MGAM, METAP1, UNC93B3,
KHDRBS3, RP11-295P22.4, RAC1P9, LRRFIP1, TPM2, PCDH10, RPS27AP3, NPM1P8, CDIN1, TMEM106A, AC006499.3, SPOCD1, OR52Y1P, RP11-522B15.1, SRPK1, PTK2, CICP24, DNAJB1P1, RP11-483E23.4, CACYBPP2, SLC1A1, VN1R48P, OXSR1, RP11-309P22.1, CTD-2290C23.2,
COBLL1, NLGN1, DBH, CFL2, RP11-346D6.4, SNAPC3, RP11-252I13.1, ANKRD26P1, USP17L3, CEMIP2, ACTA2, TRGV7, RPS12P18, RNF111, APBA2, NREP, GPR21, RPL7AP3, FRMD4A, RP11-511I11.1, TMEM263, NEFM, RP11-366M4.6, SPRYD7, BRAFP1,
ZNF423, PGAM1P5, TNS1, PSAT1P1, TXNDC15, CTC-512J14.5, AC007562.1, ARHGEF7, ITGA1, GPR75, ADAMTS19, TMED5, MOB4, MTHFD2P6, CNTNAP3B, CCDC43, CXorf38, RP11-352E6.2, CCSAP, SHC4, PPP3CC, IKBIP, VDAC1P6, PLOD1, NPAS4

Transcription factor: DACH2 (dachshund family transcription factor 2)
